# PMC4965549-10.1074 M116.733733 jbc.M116.733733-2.xlsx-miR-30 Predicted Targets-Up 48H

Organism: Homo sapiens
Source: Enrichr library Rummagene signatures
Set type: gene sets mined from supplementary tables of open-access papers
Resource: https://rummagene.com/

Labelled up (364):
AASDHPPT, ABCE1, ABHD13, ABHD6, ACBD5, ACVR2B, ADNP2, ADO, AFF4, AGO2, AKAP10, ALG10, ALG10B, ALG2, ALKBH1, ALKBH8, ALPK3, ANKHD1, ANKHD1-EIF4EBP3, ANKRA2, ANKRD12, AP1AR, AP4E1, ARHGAP32, ARL5B,
ASXL1, ATAD1, ATAD2B, ATP6V1B2, AVL9, B4GALT6, BACH1, BCLAF1, BEX4, BLTP3A, BMI1, BNC1, BOD1L1, BRAP, BRD1, BRWD1, BTG1, CAMK2N1, CAPN7, CCDC117, CCDC174, CCNT2, CCPG1, CD99, CELSR3,
CENPU, CEP120, CEP350, CEP76, CHD1, CHD5, CHD7, CHKA, CHMP2B, CHST3, CHURC1, CLCF1, CLCN4, CLDN12, CLDND1, CLEC2D, CNOT7, CNST, COG2, COMMD2, COMMD3-BMI1, CRCP, CTDSPL2, CYLD, DAGLB,
DBF4, DCAF17, DCP2, DCUN1D3, DDIT4, DESI2, DET1, DGKD, DGKE, DGKI, DIPK2A, DMAC1, DMTF1, DNAJC9, DYRK1A, DZIP1L, E2F7, EAF1, EBAG9, EEIG1, EIF5, ELL, ENPP4, EPC2, FAXC,
FBXL14, FBXO32, FIGNL1, FNIP2, FOXK1, FOXN2, FOXRED1, FUCA1, FYRD1, GAN, GCLC, GIGYF1, GLCCI1, GMEB2, GNPDA1, GOLGA1, GORAB, GPCPD1, GPT2, GRB10, GTF2H1, GZF1, HACE1, HCLS1, HDAC9,
HECTD2, HERC2, HNRNPA3, HOXB8, HOXD8, HPS4, IGF2R, ING5, INO80D, INSIG2, INTS2, IRS2, JADE2, JDP2, JOSD1, KCNAB1, KCTD5, KCTD7, KDM6B, KIAA1143, KLF11, KLHL24, KMT2A, KMT2C, KTI12,
LARP1, LATS2, LBR, LIPG, LONRF1, LRRC15, LRRC58, MAFG, MAML1, MAP1LC3B, MAP1LC3B2, MAP3K2, MATR3, MCPH1, MDM4, MED20, MED6, MGME1, MICA, MICB, MIDEAS, MIEF1, MIER3, MIMS1, MIS12,
MMGT1, MOSMO, MSANTD4, MTDH, MTHFD2L, MTX3, MYLIP, MYO18A, NANP, NEDD4L, NR1D2, NRBF2, NT5C3A, NUP58, OSGIN2, OTUD4, PALM2AKAP2, PAXBP1, PCGF6, PDCD2, PDE4D, PDPR, PER2, PER3, PFKFB2,
PFKFB4, PHC3, PIGA, PIGX, PIK3C2B, PLPP5, PPIL4, PPM1A, PPP1R15B, PPP1R2, PPP1R2B, PPP1R2P1, PPTC7, PRRT2, PTP4A1, PTPDC1, PUM2, PURA, PUS10, PYROXD1, RAB32, RANBP2, RAPGEF6, RBAK, RBM15,
RBM33, RBSN, RC3H1, RCBTB1, REV1, REXO4, RMI1, RMND5A, RND3, RNF103, RNF114, RNF149, RNF168, RNF7, RNMT, RORA, RPL27A, RPL37, RPP30, RRAGD, RRN3, RRN3P2, RRP1B, RSAD1, RSAD2,
SBNO1, SCYL3, SEMA6D, SETD1B, SETD4, SETD5, SFT2D3, SIRT1, SLC22A5, SLC25A34, SLC25A36, SLC5A11, SLC6A9, SLC71A1, SLC7A11, SLC7A5, SLC9A8, SLF2, SMAD1, SMCR8, SMDT1, SMIM15, SNIP1, SNX16, SOX11,
SPIRE1, SPON1, STAG1, STAM, SYBU, TAB3, TADA2B, TBC1D20, TGDS, TMEM161B, TMEM192, TMEM209, TMEM33, TMEM79, TMEM87A, TMEM97, TNFRSF10A, TNFRSF10B, TNFRSF10C, TNFRSF10D, TNPO1, TP53BP2, TRA2B, TRIAP1, TRIB3,
TRIM23, TRIM33, TRPM7, TSC1, TSEN15, TSPYL4, TTC39A, UBE2J2, UBN1, UBN2, USP37, WASL, WBP4, WDR33, WDR43, WHAMM, YEATS4, YOD1, YTHDC1, ZBTB10, ZBTB11, ZBTB34, ZBTB40, ZBTB43, ZBTB46,
ZBTB6, ZC3H12C, ZCCHC14, ZCCHC2, ZCCHC3, ZCCHC4, ZDBF2, ZDHHC11, ZDHHC11B, ZFAND1, ZFHX3, ZFX, ZIK1, ZMYM5, ZNF248, ZNF267, ZNF268, ZNF286A, ZNF286B, ZNF318, ZNF473, ZNF48, ZNF484, ZNF551, ZNF569,
ZNF585A, ZNF585B, ZNF605, ZNF746, ZNF770, ZNF836, ZNF841, ZSCAN12, ZSCAN18, ZSCAN22, ZSCAN29, ZXDA, ZXDB, ZXDC

Study: PMC4965549
